Organism: Homo sapiens
Source: Harmonizome dataset GO Biological Process Annotations 2023
Set type: biological process
Association: gene-biological process associations from curated gene annotations
Measurement: association by literature curation

Genes (8):
GLRA1 INSYN1 CHRNA4 DRD4 INSYN2A NPAS4 NLGN3 INSYN2B

Gene list: inhibitory postsynaptic potential
Any process that modulates the establishment or extent of the inhibitory postsynaptic potential (IPSP) which is a temporary decrease in postsynaptic membrane potential due to the flow of negatively charged ions into the postsynaptic cell. The flow of ions that causes an IPSP is an inhibitory postsynaptic current (IPSC) and makes it more difficult for the neuron to fire an action potential. (Gene Ontology, GO_0060080)
Link: http://amigo.geneontology.org/amigo/term/GO_0060080
